Organism: Homo sapiens
Source: Rat Genome Database disease ontology annotations
Evidence codes: EXP inferred from experiment; IAGP association of genotype and phenotype

Genes annotated directly (1):
- GLUL (glutamate-ammonia ligase): EXP from CTD PMID:16267323; IAGP from ClinVar; IAGP from OMIM; 2 more

Disease: congenital glutamine deficiency
An amino acid metabolic disorder characterized by onset at birth of encephalopathy, lack of normal development, seizures, and hypotonia associated with variable brain abnormalities that has material basis in homozygous mutation in the GLUL gene on chromosome 1q25.3.
Identifier: DOID:0070544
Synonyms: CONGENITAL BRAIN DYSGENESIS DUE TO GLUTAMINE SYNTHETASE DEFICIENCY; GLND; Glutamine synthase deficiency, congenital systemic; Glutamine synthetase deficiency, congenital systemic
Parent terms: is a autosomal recessive disease; is a amino acid metabolic disorder
